positive regulation of telomerase catalytic core complex assembly
Mus musculus, Gene Ontology annotations

Any process that activates or increases the frequency, rate or extent of telomerase catalytic core complex assembly.

Identifier: GO:1904884
Synonyms: positive regulation of telomerase catalytic core complex formation; up regulation of telomerase catalytic core complex assembly; up regulation of telomerase catalytic core complex formation; up-regulation of telomerase catalytic core complex assembly; up-regulation of telomerase catalytic core complex formation; upregulation of telomerase catalytic core complex assembly
Parent terms: is a positive regulation of protein-containing complex assembly; is a regulation of telomerase catalytic core complex assembly
Regulates: positively regulates telomerase catalytic core complex assembly
Aspect: biological process
Evidence codes: IEA electronic annotation; ISO sequence orthology

Genes annotated directly (2):
- Atm (ataxia telangiectasia mutated): involved in, IEA; ISO
- Atr (ataxia telangiectasia and Rad3 related): involved in, ISO
